Organism: Macaca mulatta
Source: Gene Ontology annotations
Aspect: molecular function
Evidence codes: IBA biological aspect of ancestor; IEA electronic annotation; ISS sequence or structural similarity

Genes annotated directly (2):
- CLEC7A (C-type lectin domain containing 7A): enables, IBA; IEA; ISS
- PTX3 (pentraxin 3): enables, IEA

GO term: (1->3)-beta-D-glucan binding
Binding to a (1->3)-beta-D-glucan.
Identifier: GO:0001872
Synonyms: 1,3-beta-D-glucan binding
Parent terms: is a polysaccharide binding
